# PMC6308911-mmc1.xlsx-ChEA IR IGH NGH-Unnamed 43 INSR

Organism: Homo sapiens
Source: Enrichr library Rummagene kinases
Set type: gene sets mined from supplementary tables of open-access papers
Resource: https://rummagene.com/

Genes (10):
AKAP9, DYNC1I1, HNRNPA3, KIT, PCDH9, RGS19, RGS20, RUNX1T1, SLCO4C1, SNRPE

Study: PMC6308911
